Paroxysmal nocturnal hemoglobinuria
Homo sapiens, Human Phenotype Ontology gene annotations

Identifier: HP:0004818
Synonyms: Paroxysmal nocturnal haemoglobinuria
Parent terms: is a Hemoglobinuria

Genes with this phenotype in their diseases (3):
- PIGA (phosphatidylinositol glycan anchor biosynthesis class A): Paroxysmal Nocturnal Hemoglobinuria 1 (OMIM:300818)
- PIGT (phosphatidylinositol glycan anchor biosynthesis class T): Paroxysmal Nocturnal Hemoglobinuria 2 (OMIM:615399, 1/1)
- CD59 (CD59 molecule (CD59 blood group)): primary CD59 deficiency (OMIM:612300)
